Organism: Macaca mulatta
Source: Gene Ontology annotations
Aspect: biological process
Evidence codes: IBA biological aspect of ancestor; IEA electronic annotation; ISS sequence or structural similarity

Genes annotated directly (5):
- ARG1 (arginase 1): involved in, IBA; IEA
- drb1: involved in, ISS
- LILRB1 (leukocyte immunoglobulin like receptor B1): involved in, ISS
- TNFRSF21 (TNF receptor superfamily member 21): involved in, IBA; IEA
- VSIG4 (V-set and immunoglobulin domain containing 4): involved in, IBA; IEA

Genes annotated directly: involved in, IBA (4):
PLA2G2A PLA2G2D PLA2G2F PLA2G5

Genes annotated directly: involved in, IEA (16):
HAVCR2, MAMU-E, FOXP3, PDCD1LG2, CD274, FOXJ1, BTLA, VTCN1, PTPN11, GPNMB, SDC4, CEBPB, GLMN, DLG5, IL4I1, TNFRSF14

Further genes annotated to more specific terms (16):
TWSG1, LOC100427967, RC3H1, VSIR, LAPTM5, IHH, BMP4, TARM1, CRTAM, LOC106993942, TMEM131L, PRKAR1A, A0A1D5QGH4, ZBTB7B, PRNP, ARG2

GO term: negative regulation of T cell proliferation
Any process that stops, prevents or reduces the rate or extent of T cell proliferation.
Identifier: GO:0042130
Synonyms: down regulation of T cell proliferation; down-regulation of T cell proliferation; downregulation of T cell proliferation; negative regulation of T lymphocyte proliferation; negative regulation of T-cell proliferation; negative regulation of T-lymphocyte proliferation
Parent terms: is a regulation of T cell proliferation; is a negative regulation of lymphocyte proliferation; is a negative regulation of T cell activation
Regulates: negatively regulates T cell proliferation
Child terms with annotated genes: negative regulation of immature T cell proliferation (3); negative regulation of activated T cell proliferation (9); negative regulation of alpha-beta T cell proliferation (9)
